# Pax3 (paired box 3)

Organism: Mus musculus
Source: TransmiR v3, ChIP-seq

Level 1: binding at a predicted promoter (5):
mmu-mir-7b, mmu-mir-101c, mmu-mir-6975, mmu-mir-137, mmu-mir-8094

Level 2: binding at a promoter supported by high-throughput data (2):
mmu-mir-138-2 mmu-mir-8101
